Organism: Homo sapiens
Source: PTMsigDB
Category: WikiPathways pathway sites

Proteins with sites that go up (9):
- EIF4B (eukaryotic translation initiation factor 4B): S406 up; S422 up
- MAP2K1 (mitogen-activated protein kinase kinase 1): S222 up; S218 up
- MAP2K2 (mitogen-activated protein kinase kinase 2): S222 up; S226 up
- MAPK1 (mitogen-activated protein kinase 1): T185 up; Y187 up
- MAPK3 (mitogen-activated protein kinase 3): Y204 up; T202 up
- PDCD4 (programmed cell death 4): S67 up; S76 up; S457 up
- RPS6 (ribosomal protein S6): S235 up; S236 up; S240 up; S244 up
- RPS6KA1 (ribosomal protein S6 kinase A1): S380 up
- RPS6KB1 (ribosomal protein S6 kinase B1): T412 up

Proteins with sites that go down (1):
- EIF4EBP1 (eukaryotic translation initiation factor 4E binding protein 1): T37 down; T46 down; S65 down

Signature: Translation inhibitors in chronically activated PDGFRA cells
